# heparin biosynthetic process (GO:0030210)

Organism: Drosophila melanogaster
Source: FlyEnrichr library GO Biological Process GeneRIF
Set type: genes linked to the term through PubMed papers that mention both

Genes (13):
dally RasGAP1 dpp Hs3st-A Hs3st-B Als2 ihog nec hh dlp trol Dsor1 shi
